# Yellow fever virus M protein precursor

Organism: Homo sapiens
Source: Enrichr library Virus-Host PPI P-HIPSTer 2020
Set type: human proteins that interact, or are predicted to interact, with a virus or viral protein
Resource: http://phipster.org/

Genes (14):
- GRB2 (growth factor receptor bound protein 2)
- B2M (beta-2-microglobulin)
- CTNNB1 (catenin beta 1)
- ATM (ATM serine/threonine kinase)
- MSN (moesin)
- STAT1 (signal transducer and activator of transcription 1)
- ARHGEF4 (Rho guanine nucleotide exchange factor 4)
- SRC (SRC proto-oncogene, non-receptor tyrosine kinase)
- STAT3 (signal transducer and activator of transcription 3)
- UBD (ubiquitin like modifier D)
- EP300 (EP300 lysine acetyltransferase)
- APP (amyloid beta precursor protein)
- UBC (ubiquitin C)
- BAG3 (BAG cochaperone 3)
